Gene list: Human metapneumovirus matrix protein M2-1 (gene: M2)
Species: Homo sapiens
Database: Enrichr library Virus-Host PPI P-HIPSTer 2020
Set type: human proteins that interact, or are predicted to interact, with a virus or viral protein
Resource: http://phipster.org/

Genes (10):
- APP (amyloid beta precursor protein)
- ATM (ATM serine/threonine kinase)
- CTNNB1 (catenin beta 1)
- EP300 (EP300 lysine acetyltransferase)
- ESR1 (estrogen receptor 1)
- GRB2 (growth factor receptor bound protein 2)
- HSPA4 (heat shock protein family A (Hsp70) member 4)
- SRC (SRC proto-oncogene, non-receptor tyrosine kinase)
- STAT1 (signal transducer and activator of transcription 1)
- STAT3 (signal transducer and activator of transcription 3)
